Organism: Mus musculus
Source: Gene Ontology annotations
Aspect: cellular component
Evidence codes: IBA biological aspect of ancestor; IDA direct assay; IEA electronic annotation; IPI physical interaction; ISO sequence orthology; ISS sequence or structural similarity

Genes annotated directly (2):
- Ganab: part of, IDA PMID:27462106; IPI with Prkcsh PMID:9148925; IBA; IEA; 1 more
- Prkcsh (protein kinase C substrate 80K-H): part of, IDA PMID:27462106; ISS; IBA; IEA; 1 more

GO term: glucosidase II complex
A heterodimeric complex that catalyzes the trimming of glucose residues from N-linked core glycans on newly synthesized glycoproteins.
Identifier: GO:0017177
Parent terms: is a endoplasmic reticulum protein-containing complex; is a glucosidase complex
